# MP:0001485 abnormal pinna reflex

Organism: Mus musculus
Source: Enrichr library MGI Mammalian Phenotype 2017
Set type: genes associated with a phenotype

Genes (14):
Atoh1 Fgfr1 Map3k1 Mir96 Mitf Otog Pou3f4 Rnd3 Sall4 Scn8a Sox2 Tfap2a Tgif1 Ush1g
